# nucleoside triphosphate catabolic process

Organism: Drosophila melanogaster
Source: Gene Ontology annotations
Aspect: biological process
Evidence codes: IEA electronic annotation

The chemical reactions and pathways resulting in the breakdown of a nucleoside triphosphate, a compound consisting of a nucleobase linked to a deoxyribose or ribose sugar esterified with triphosphate on the sugar.

Genes annotated directly (1):
- CG8891 (uncharacterized protein): involved in, IEA

Identifier: GO:0009143
Synonyms: nucleoside triphosphate breakdown; nucleoside triphosphate catabolism; nucleoside triphosphate degradation
Parent terms: is a catabolic process; is a nucleoside triphosphate metabolic process
